Organism: Mus musculus
Source: miEAA, miRPathDB GO Biological process mature

microRNAs (1):
- mmu-miR-133b-3p

microRNA set: positive regulation of phagocytosis
